iModulon: Glycerol iModulon
Species: Escherichia coli K-12 MG1655
Database: iModulonDB, dataset precise1k
Regulator: Crp and GlpR
Function: Glycerol/glycerol-3-phosphate transport and catabolism
Category: Uncharacterized
Overlap with the known regulon: precision 82%, recall 100%
Method: independent component analysis of an RNA expression compendium
Expression variance explained: 0.72%

Member genes:
- dhaL (b1199): dihydroxyacetone kinase subunit L [Function unknown]
- dhaK (b1200): dihydroxyacetone kinase subunit K [Carbohydrate transport and metabolism]
- glpQ (b2239): glycerophosphoryl diester phosphodiesterase [Energy production and conversion]
- glpT (b2240): sn-glycerol 3-phosphate:phosphate antiporter [Inorganic ion transport and metabolism]
- glpA (b2241): anaerobic glycerol-3-phosphate dehydrogenase subunit A [Energy production and conversion]
- glpB (b2242): anaerobic glycerol-3-phosphate dehydrogenase subunit B [Energy production and conversion]
- glpC (b2243): anaerobic glycerol-3-phosphate dehydrogenase subunit C [Energy production and conversion]
- glpD (b3426): aerobic glycerol 3-phosphate dehydrogenase [Energy production and conversion]
- glpX (b3925): fructose-1,6-bisphosphatase 2 [Carbohydrate transport and metabolism]
- glpK (b3926): glycerol kinase [Nucleotide transport and metabolism]
- glpF (b3927): glycerol facilitator [Carbohydrate transport and metabolism]
